BAZ2A (Homo sapiens): relations recorded in curated interaction databases

BAZ2A interacts with ABL1 (IntAct) [PMID 17474147]; ADRB2 (IntAct/BioGRID) [PMID 28298427]; ATP5PB (IntAct/BioGRID) [PMID 24981860]; BAZ1B (IntAct) [PMID 16514417]; BEND3 (BioGRID) [PMID 26100909]; BRD2 (BioGRID) [PMID 31753913]; BTBD8 (BioGRID) [PMID 26496610]; CAPZB (BioGRID) [PMID 35271311]; CBX3 (BioGRID) [PMID 34079125]; CBX8 (BioGRID) [PMID 26496610]; CENPA (BioGRID) [PMID 34079125]; CHCHD1 (BioGRID) [PMID 32877691]; CHD4 (BioGRID) [PMID 32744500]; CIC (BioGRID) [PMID 29844126]; CSTA (IntAct/BioGRID) [PMID 24981860]; DCAF4 (BioGRID) [PMID 37689310]; DCD (IntAct/BioGRID) [PMID 24981860]; DNAJC8 (BioGRID) [PMID 33957083]; DNMT1 (BioGRID) [PMID 16085498]; DNMT3B (BioGRID) [PMID 16085498]; EED (BioGRID) [PMID 24457600, 37689310]; EIF4B (BioGRID) [PMID 29228324]; ELP4 (IntAct/BioGRID) [PMID 30021884]; ESR1 (IntAct/BioGRID) [PMID 31527615]; FABP5 (IntAct/BioGRID) [PMID 24981860].
BAZ2A interacts with FBL (IntAct/BioGRID) [PMID 16514417, 34079125]; FHIP1B (IntAct) [PMID 34882091]; FYN (IntAct) [PMID 17474147]; GATA4 (BioGRID) [PMID 35182466]; GRB2 (IntAct) [PMID 17474147]; H2AX (BioGRID) [PMID 28242625]; H2AZ1 (BioGRID) [PMID 28242625]; H2BC10 (BioGRID) [PMID 34079125]; H2BC4 (BioGRID) [PMID 34079125]; H2BC6 (BioGRID) [PMID 34079125]; H2BC7 (BioGRID) [PMID 34079125]; H2BC8 (BioGRID) [PMID 34079125]; H3-3A (BioGRID) [PMID 36089195]; H3-3B (BioGRID) [PMID 36089195]; H3C1 (BioGRID) [PMID 34079125, 36089195]; H3C10 (BioGRID) [PMID 34079125, 36089195]; H3C11 (BioGRID) [PMID 34079125, 36089195]; H3C12 (BioGRID) [PMID 34079125, 36089195]; H3C2 (BioGRID) [PMID 34079125, 36089195]; H3C3 (BioGRID) [PMID 34079125, 36089195]; H3C4 (BioGRID) [PMID 34079125, 36089195]; H3C6 (BioGRID) [PMID 34079125, 36089195]; H3C7 (BioGRID) [PMID 34079125, 36089195]; H3C8 (BioGRID) [PMID 34079125, 36089195]; H4C1 (BioGRID) [PMID 16085498, 30804502].
BAZ2A interacts with H4C11 (BioGRID) [PMID 16085498, 30804502]; H4C12 (BioGRID) [PMID 16085498, 30804502]; H4C13 (BioGRID) [PMID 16085498, 30804502]; H4C14 (BioGRID) [PMID 16085498, 30804502]; H4C15 (BioGRID) [PMID 16085498, 30804502]; H4C16 (BioGRID) [PMID 16085498, 30804502]; H4C2 (BioGRID) [PMID 16085498, 30804502]; H4C3 (BioGRID) [PMID 16085498, 30804502]; H4C4 (BioGRID) [PMID 16085498, 30804502]; H4C5 (BioGRID) [PMID 16085498, 30804502]; H4C6 (BioGRID) [PMID 16085498, 30804502]; H4C8 (BioGRID) [PMID 16085498, 30804502]; H4C9 (BioGRID) [PMID 16085498, 30804502]; HDAC1 (BioGRID) [PMID 16085498, 26496610]; HNRNPCL2 (BioGRID) [PMID 33961781]; IFI16 (BioGRID) [PMID 25693804]; KAT8 (BioGRID) [PMID 19578370]; KDR (IntAct/BioGRID) [PMID 35384245]; LARP7 (BioGRID) [PMID 33961781]; LCOR (BioGRID) [PMID 26496610]; LMNA (BioGRID) [PMID 34079125]; MACROH2A1 (BioGRID) [PMID 28242625]; MKI67 (IntAct/BioGRID) [PMID 26949251]; MYC (BioGRID) [PMID 29467282]; NAA40 (BioGRID) [PMID 33916271].
BAZ2A interacts with NCK1 (IntAct) [PMID 17474147]; NLE1 (BioGRID) [PMID 37689310]; NR2C2 (BioGRID) [PMID 30463901]; NSD2 (BioGRID) [PMID 31248990]; NUP43 (BioGRID) [PMID 37689310]; NUP50 (BioGRID) [PMID 34079125]; PYHIN1 (IntAct/BioGRID) [PMID 25665578, 28077445]; RACGAP1 (BioGRID) [PMID 26496610]; RIGI (BioGRID) [PMID 32513696]; RPL31 (BioGRID) [PMID 33961781]; SIRT7 (BioGRID) [PMID 22586326]; SMARCA5 (BIND/IntAct/BioGRID) [PMID 11532953, 16085498, 16514417, 19578370, 35271311]; SNRNP40 (BioGRID) [PMID 37689310]; TEK (IntAct/BioGRID) [PMID 35384245]; TERF2IP (BioGRID) [PMID 34079125]; TFAM (BioGRID) [PMID 32877691]; TIPARP (BioGRID) [PMID 35439318]; TLK2 (IntAct) [PMID 33323470]; TRIM33 (IntAct) [PMID 20603019]; TTF1 (BioGRID) [PMID 15292447]; USP21 (BioGRID) [PMID 26100909]; VIRMA (BioGRID) [PMID 29507755]; XRCC6 (BioGRID) [PMID 30585729]; ZBTB2 (BioGRID) [PMID 33301849].
BAZ2A is in a complex with DNMT1 (CORUM) [PMID 16085498]; DNMT3B (CORUM) [PMID 16085498]; HDAC1 (CORUM) [PMID 16085498]; SMARCA5 (IntAct/CORUM) [PMID 14681455, 16085498].